# positive regulation of execution phase of apoptosis (GO:1900119)

Organism: Mus musculus
Source: miEAA, GO Annotations indirect mature

microRNAs (21):
- mmu-miR-297a-5p
- mmu-miR-882
- mmu-miR-27a-5p
- mmu-miR-3097-3p
- mmu-miR-675-3p
- mmu-let-7b-5p
- mmu-miR-297c-5p
- mmu-miR-15a-5p
- mmu-miR-340-5p
- mmu-miR-126a-5p
- mmu-miR-138-5p
- mmu-miR-434-3p
- mmu-miR-5119
- mmu-miR-717
- mmu-miR-511-3p
- mmu-miR-185-5p
- mmu-miR-3473a
- mmu-miR-1194
- mmu-miR-1933-3p
- mmu-miR-741-3p
- mmu-miR-297b-5p
